GO term: pyridoxal phosphate binding
Species: Sus scrofa
Database: Gene Ontology annotations
Description: Binding to pyridoxal 5' phosphate, 3-hydroxy-5-(hydroxymethyl)-2-methyl4-pyridine carboxaldehyde 5' phosphate, the biologically active form of vitamin B6.
Identifier: GO:0030170
Parent terms: is a anion binding; is a vitamin B6 binding
Aspect: molecular function
Evidence codes: IBA biological aspect of ancestor; IDA direct assay; IEA electronic annotation; ISS sequence or structural similarity

Genes annotated directly (4):
- CTH (cystathionine gamma-lyase): enables, IEA; IBA; ISS
- ABAT (4-aminobutyrate aminotransferase): enables, IDA PMID:6470007; IEA; ISS; IBA
- ALB (albumin): enables, ISS
- THNSL2 (threonine synthase like 2): enables, IBA; IEA

Genes annotated directly: enables, IEA (44):
- A0A287ACB9
- AADAT (aminoadipate aminotransferase)
- ACCS (1-aminocyclopropane-1-carboxylate synthase homolog (inactive))
- AGXT (alanine--glyoxylate aminotransferase)
- AGXT2 (alanine--glyoxylate aminotransferase 2)
- ALAS1 (aminolevulinate, delta-, synthase 1 pseudogene)
- ALAS2 (5'-aminolevulinate synthase 2)
- CBS (cystathionine beta-synthase)
- CSAD (cysteine sulfinic acid decarboxylase)
- DDC (dopa decarboxylase)
- ETNPPL (ethanolamine-phosphate phospho-lyase)
- GAD1 (glutamate decarboxylase 1)
- GAD2 (glutamate decarboxylase 2)
- GADL1 (glutamate decarboxylase like 1)
- GCAT (glycine C-acetyltransferase)
- GOT1 (glutamic-oxaloacetic transaminase 1)
- GOT1L1 (glutamic-oxaloacetic transaminase 1 like 1)
- GOT2 (glutamic-oxaloacetic transaminase 2)
- GPT2 (glutamic--pyruvic transaminase 2)
- HDC (histidine decarboxylase)
- KYAT1 (kynurenine aminotransferase 1)
- KYAT3 (kynurenine aminotransferase 3)
- KYNU (kynureninase)
- LOC100521486 (putative inactive 1-aminocyclopropane-1-carboxylate synthase-like protein 2)
- LOC110261667 (glutamate decarboxylase 1-like)
- MOCOS (molybdenum cofactor sulfurase)
- MTARC1 (mitochondrial amidoxime reducing component 1)
- MTARC2 (mitochondrial amidoxime reducing component 2)
- NFS1 (NFS1 cysteine desulfurase)
- OAT (ornithine aminotransferase)
- PDXDC1 (pyridoxal dependent decarboxylase domain containing 1)
- PDXK (pyridoxal kinase)
- PHYKPL (5-phosphohydroxy-L-lysine phospho-lyase)
- PPP1R16A
- PYGB (glycogen phosphorylase B)
- PYGL (glycogen phosphorylase L)
- PYGM (glycogen phosphorylase, muscle associated)
- SDS (serine dehydratase)
- SDSL (serine dehydratase like)
- SGPL1 (sphingosine-1-phosphate lyase 1)
- SPTLC1 (serine palmitoyltransferase long chain base subunit 1)
- SPTLC2 (serine palmitoyltransferase long chain base subunit 2)
- SPTLC3 (serine palmitoyltransferase long chain base subunit 3)
- TAT (tyrosine aminotransferase)

Genes annotated directly: enables, IEA; IBA (5):
- A0A8W4FPX7
- PLPBP (pyridoxal phosphate binding protein)
- SGSM2 (small G protein signaling modulator 2)
- SHMT1 (serine hydroxymethyltransferase 1)
- SHMT2 (serine hydroxymethyltransferase 2)
